SARS coronavirus leader protein (gene: orf1ab) from Virus-Host PPI P-HIPSTer 2020
Homo sapiens, Enrichr library COVID-19 Related Gene Sets 2021

Set type: gene sets from coronavirus studies: infection signatures, host interactors and screen hits
Resource: https://maayanlab.cloud/covid19/

Genes (20):
ABL1, ARHGEF4, CRK, FYN, GRB2, ISG15, LYN, NCK1, SFN, SRC, STAT1, STAT3, UBB, UBC, YWHAB, YWHAE, YWHAG, YWHAH, YWHAQ, YWHAZ
